GO Biological Process GeneRIF
Organism: Drosophila melanogaster
Source: FlyEnrichr
Each entry lists genes linked to the term through PubMed papers that mention both.

compound eye cone cell differentiation (GO:0042675): N, eya, OSCP1, Egfr, rg
compound eye development (GO:0048749): Myc, Pph13, eya, ato, hb, gl, Inx3
cortical actin cytoskeleton organization (GO:0030866): Pi4KIIIalpha, Bsg, cpb, Dg, Rho1, sktl, Moe
cristae formation (GO:0042407): Taz, Opa1, knon, YME1L, Pmi, ATPsynF, Pink1, park
cuticle development (GO:0042335): prg, ovo, tyn, obst-E, SoxN
cuticle hydrocarbon biosynthetic process (GO:0006723): Sur, rk, Doa, kkv, Desat1
cuticle pattern formation (GO:0035017): ovo, en, hh, Exo84, SoxN, mTor, Src64B
cuticle pigmentation (GO:0048067): Desat1, Torsin, b, rk, dsx, e, mTor, Abd-B
cystoblast division (GO:0007282): 249869, fu, brat, dpp
cytoskeletal anchoring at nuclear membrane (GO:0090286): Moe, ari-1, Rae1, park, kuk, Nup98-96
dTDP biosynthetic process (GO:0006233): 192347, EcR, TBPH
dTTP biosynthetic process (GO:0006235): dUTPase, btl, dnk
dUTP catabolic process (GO:0046081): Prx5, Myo61F, Ude, spn-A, dUTPase
dUTP metabolic process (GO:0046080): Prx5, Myo61F, Ude, spn-A, dUTPase
defense response to bacterium (GO:0042742): Duox, TrpA1, Fur1, Tep4
defense response to fungus (GO:0050832): 192347, Thor, p38b, PPO2, PPO1, GNBP3, p38a
dendrite self-avoidance (GO:0070593): stan, tutl, esn, Dscam1
determination of adult lifespan (GO:0008340): 192347, w, Gbp1, mthl10, CG5961
determination of dorsal identity (GO:0048263): Col4a1, LanB1, ato, hth, Ubx, nau, kn
determination of ventral identity (GO:0048264): vnd, mirr, hb, hth, Ubx
developmental pigmentation (GO:0048066): t, wg, Dll, bab1, Atg2, ArfGAP1, bab2, g
digestive system process (GO:0022600): Ir25a, shep, Ir76b, fkh, ey
digestive tract mesoderm development (GO:0007502): dpp, Hand, Pngl, FoxL1, foi, AdamTS-A, Alk
dopamine biosynthetic process from tyrosine (GO:0006585): Ilp6, fz2, Nmdar1, Lrrk, InR, chico
dopamine receptor signaling pathway (GO:0007212): DopEcR, fz2, InR, Dop1R2, Ret, scrib
double-strand break repair (GO:0006302): Fancd2, Marcal1, Ddx1, PolQ, spn-B, Fancm, spn-A
double-strand break repair via homologous recombination (GO:0000724): 192347, Su(var)205, Blm, Caf1-55, WRNexo, CycG
double-strand break repair via nonhomologous end joining (GO:0006303): Marcal1, Blm, PolQ, spn-B, spn-A
drinking behavior (GO:0042756): rut, ppk28, NPFR, NPF, Alk
drug transmembrane transport (GO:0006855): Efr, ATP7, SerT, Grasp65, nac, Best1, N
eclosion rhythm (GO:0008062): lark, Eip74EF, cry, Pdf, 45279, slo
ectoderm and mesoderm interaction (GO:0007499): eve, rho, Ras85D, bnl, lbe, hh
ectodermal cell fate determination (GO:0001713): brk, zld, Mad, BEAF-32, Dll, zen, E(spl)mgamma-HLH, E(spl)m7-HLH
electron transport chain (GO:0022900): 192347, sgg, Hsp22, Rift, cathD
embryonic anterior midgut (ectodermal) morphogenesis (GO:0048615): org-1, Hand, pyr, ths, twi, PH4alphaMP, tll, drm
embryonic axis specification (GO:0000578): vnd, org-1, eve, mirr, zen, Ubx, pho
embryonic crystal cell differentiation (GO:0035165): gcm, heix, Mlf, srp, lz
embryonic foregut morphogenesis (GO:0048617): Inx2, so, sim, gl, tnc, ogre
embryonic plasmatocyte differentiation (GO:0035164): sn, edin, lz, gcm, heix
endocytosis (GO:0006897): Bub1, Adgf-A, foxo, Fer2, Yif1, spen
